microRNA set: RP11-734I18.1
Species: Homo sapiens
Database: miEAA, NPInter precursor

microRNAs (1):
hsa-mir-320a
